Organism: Bos taurus
Source: Gene Ontology annotations
Aspect: molecular function
Evidence codes: IBA biological aspect of ancestor; IEA electronic annotation

Genes annotated directly (3):
- TAP2 (transporter 2, ATP binding cassette subfamily B member): enables, IEA
- LOC618733 (transporter 2, ATP-binding cassette, sub-family B (MDR/TAP)-like): enables, IEA
- ABCB9 (ATP binding cassette subfamily B member 9): enables, IEA; IBA

Further genes annotated to more specific terms (1):
- TAP1 (transporter 1, ATP binding cassette subfamily B member)

GO term: ABC-type peptide transporter activity
Catalysis of the reaction: ATP + H2O + peptide(in) = ADP + phosphate + peptide(out). Peptides exported include alpha-hemolysin, cyclolysin, colicin V and siderophores from Gram-negative bacteria, and bacteriocin, subtilin, competence factor and pediocin from Gram-positive bacteria.
Identifier: GO:0015440
Synonyms: peptide ABC transporter
Parent terms: is a ABC-type transporter activity; is a peptide transmembrane transporter activity
Child terms with annotated genes: ABC-type peptide antigen transporter activity (3)
